Organism: Danio rerio
Source: Alliance of Genome Resources disease annotations
Evidence codes: IEA electronic annotation

Associated genes (1):
- slc11a2 (solute carrier family 11 member 2): implicated via orthology, IEA based on SLC11A2 (Hsa), Slc11a2 (Rno)

Further genes annotated to more specific terms (39):
alas2, apcs, appa, appb, atp7a, c1qa, crp3, crp4, crp6, crp7, gpx1a, gpx1b, gsr, hamp, hp, il6, itga2.2, itga2.3, kat5a, kat5b, mb, mhc1uba, mhc1uma, mhc1zba, mhc1zca,
mhc1zda, mhc1zea, mhc1zfa, mhc1zja, pon1, slc40a1, slc4a1a, slc4a1b, tfa, tfr1a, tfr1b, tnfa, tnfb, zgc:194981

Disease: hypochromic anemia
An anemia that is characterized by a decrease in the ratio of the weight of hemoglobin to the volume of the erythrocyte. As a result, the red cells have an area of central pallor which is increased in size. The leading cause is iron deficiency.
Identifier: DOID:11759
Synonyms: chloroses; chlorosis; hypochromic anemias
Parent terms: is a anemia
Child terms with annotated genes: hypochromic microcytic anemia (40)
